Organism: Homo sapiens
Source: miEAA, miRWalk GO mature

microRNAs (26):
hsa-let-7b-5p, hsa-miR-1-3p, hsa-miR-124-3p, hsa-miR-1301-3p, hsa-miR-150-5p, hsa-miR-16-5p, hsa-miR-17-3p, hsa-miR-193b-3p, hsa-miR-19b-3p, hsa-miR-23a-3p, hsa-miR-23b-3p, hsa-miR-28-5p, hsa-miR-29a-3p, hsa-miR-29b-3p, hsa-miR-30b-5p, hsa-miR-30c-5p, hsa-miR-324-3p, hsa-miR-335-5p, hsa-miR-33b-5p, hsa-miR-34a-5p, hsa-miR-378a-5p, hsa-miR-615-3p, hsa-miR-7-5p, hsa-miR-769-5p, hsa-miR-877-3p,
hsa-miR-98-5p

microRNA set: GO0046651 lymphocyte proliferation
